# PMC3238469__F2

Organism: Homo sapiens
Source: Harmonizome dataset PFOCR Pathway Figure Associations 2024
Set type: pathway
Association: protein-pathway associations extracted from figures in published literature
Measurement: association by literature curation

Gene expression changes in cell cycle pathways (Pathway Figure Optical Character Recognition, )

Genes (13):
POLE ATM PTGS2 EZH2 MAPKAPK2 FANCA CCNI2 ASPM HUS1 MSH2 MAPK3 FANCC ATR

Study: PMC3238469
Link: https://pfocr.wikipathways.org/figures/PMC3238469__F2.html
